Organism: Homo sapiens
Source: Enrichr library PFOCR Pathways 2023
Set type: genes read from a pathway figure of a published paper
Resource: https://pfocr.wikipathways.org/

Genes (11):
STAT4, IL12RB2, IL27, STAT3, JAK2, TYK2, IFNG, STAT1, IL10, EBI3, IL12RB1

Gene set: PMC3892938 F2
Study: PMC3892938
